# PD231172

Organism: Homo sapiens
Source: Probes & Drugs

Targets (4):
- CYP1A2 (cytochrome P450 family 1 subfamily A member 2): biochemical pActivity 4.6
- CYP2C19 (cytochrome P450 family 2 subfamily C member 19): biochemical pActivity 5.2
- CYP2C9 (cytochrome P450 family 2 subfamily C member 9): biochemical pActivity 5.65
- CYP3A4 (cytochrome P450 family 3 subfamily A member 4): biochemical pActivity 5.3
